Cajal-Retzius cells, Brain
Macaca mulatta, singleCellBase

Papers: Single-cell-resolution transcriptome map of Human, chimpanzee, bonobo, and macaque brains
Tissue: Brain

Markers, PMID 32424074 (1):
- RELN (reelin)
